# aspartate transmembrane transport (GO:0015810)

Organism: Homo sapiens
Source: miEAA, GO Annotations indirect mature

microRNAs (114):
- hsa-miR-4538
- hsa-miR-203b-3p
- hsa-miR-503-5p
- hsa-miR-4524b-5p
- hsa-miR-3924
- hsa-miR-4260
- hsa-miR-1267
- hsa-miR-98-5p
- hsa-miR-30a-5p
- hsa-miR-510-3p
- hsa-miR-1-3p
- hsa-miR-6837-5p
- hsa-miR-615-3p
- hsa-miR-320b
- hsa-miR-4777-3p
- hsa-miR-4255
- hsa-miR-3915
- hsa-miR-5011-5p
- hsa-miR-19a-3p
- hsa-miR-148b-3p
- hsa-miR-6764-5p
- hsa-miR-486-3p
- hsa-miR-6838-5p
- hsa-miR-6721-5p
- hsa-miR-499a-5p
- hsa-miR-6813-5p
- hsa-miR-4650-5p
- hsa-miR-493-5p
- hsa-miR-545-3p
- hsa-miR-4436b-3p
- hsa-miR-4429
- hsa-miR-367-5p
- hsa-miR-6779-3p
- hsa-miR-1227-5p
- hsa-miR-6085
- hsa-miR-4432
- hsa-miR-4660
- hsa-miR-3613-3p
- hsa-miR-96-3p
- hsa-miR-19b-3p
- hsa-miR-10a-5p
- hsa-miR-181c-5p
- hsa-miR-505-3p
- hsa-miR-181a-5p
- hsa-miR-15b-5p
- hsa-miR-4789-3p
- hsa-miR-4453
- hsa-miR-4524a-5p
- hsa-miR-122b-5p
- hsa-miR-320c
- hsa-let-7b-5p
- hsa-miR-181b-5p
- hsa-miR-26b-5p
- hsa-miR-1972
- hsa-miR-424-5p
- hsa-miR-3928-3p
- hsa-miR-6867-5p
- hsa-miR-646
- hsa-miR-5006-5p
- hsa-miR-665
- hsa-miR-16-5p
- hsa-miR-613
- hsa-miR-7843-5p
- hsa-miR-30d-5p
- hsa-miR-206
- hsa-miR-4687-5p
- hsa-miR-30c-5p
- hsa-miR-511-3p
- hsa-miR-494-3p
- hsa-miR-6840-3p
- hsa-miR-548p
- hsa-miR-4689
- hsa-miR-320d
- hsa-miR-129-1-3p
- hsa-miR-605-5p
- hsa-miR-1224-5p
- hsa-miR-320a-3p
- hsa-miR-6879-5p
- hsa-miR-186-5p
- hsa-miR-124-5p
- hsa-miR-142-3p
- hsa-miR-129-2-3p
- hsa-miR-1909-3p
- hsa-miR-190a-3p
- hsa-let-7f-5p
- hsa-miR-1915-3p
- hsa-miR-4763-3p
- hsa-miR-4685-5p
- hsa-miR-181d-5p
- hsa-miR-4489
- hsa-miR-9-3p
- hsa-miR-335-5p
- hsa-miR-6722-3p
- hsa-miR-297
- hsa-miR-4632-5p
- hsa-miR-1207-5p
- hsa-miR-4726-3p
- hsa-miR-5580-3p
- hsa-miR-15a-5p
- hsa-miR-100-3p
- hsa-miR-3177-5p
- hsa-miR-1277-5p
- hsa-miR-6858-5p
- hsa-miR-6736-3p
- hsa-miR-6735-5p
- hsa-miR-454-3p
- hsa-miR-766-3p
- hsa-miR-4514
- hsa-miR-195-5p
- hsa-miR-30e-5p
- hsa-miR-30b-5p
- hsa-miR-567
- hsa-miR-497-5p
- hsa-miR-8087
